microRNA set: GO0005779 integral to peroxisomal membrane
Species: Homo sapiens
Database: miEAA, miRWalk GO mature

microRNAs (14):
- hsa-miR-505-3p
- hsa-miR-375-3p
- hsa-miR-197-3p
- hsa-miR-196a-5p
- hsa-miR-484
- hsa-miR-146a-5p
- hsa-miR-615-3p
- hsa-miR-26b-5p
- hsa-miR-30a-5p
- hsa-miR-155-5p
- hsa-let-7b-5p
- hsa-miR-193b-3p
- hsa-miR-124-3p
- hsa-miR-23a-3p
